# proteoglycan

Organism: Homo sapiens
Source: Harmonizome dataset GeneRIF Biological Term Annotations
Set type: biological term
Association: gene-biological term associations from literature-supported statements describing functions of genes
Measurement: association by literature curation

A glycoprotein in which the carbohydrate units are polysaccharides that contain amino sugars. The protein is glycosylated by one or more (up to about 100) glycosaminoglycans. (Chemical Entities of Biological Interest Ontology, CHEBI_37396)

Genes (77):
- SELL (selectin L)
- COL15A1 (collagen type XV alpha 1 chain)
- GDF5 (growth differentiation factor 5)
- GPC3 (glypican 3)
- ITGB2 (integrin subunit beta 2)
- MMP9 (matrix metallopeptidase 9)
- PRKCA (protein kinase C alpha)
- ACAN (aggrecan)
- IL6R (interleukin 6 receptor)
- ADAM28 (ADAM metallopeptidase domain 28)
- SULF1 (sulfatase 1)
- OPRK1 (opioid receptor kappa 1)
- TLR4 (toll like receptor 4)
- ADAMTS1 (ADAM metallopeptidase with thrombospondin type 1 motif 1)
- GPC6 (glypican 6)
- ITGAM (integrin subunit alpha M)
- TGFBR1 (transforming growth factor beta receptor 1)
- ADAMTS4 (ADAM metallopeptidase with thrombospondin type 1 motif 4)
- SDC1 (syndecan 1)
- XYLT1 (xylosyltransferase 1)
- GNA11 (G protein subunit alpha 11)
- CANT1 (calcium activated nucleotidase 1)
- SMAD2 (SMAD family member 2)
- HSPG2 (heparan sulfate proteoglycan 2)
- F2 (coagulation factor II, thrombin)
- HPSE (heparanase)
- APOE (apolipoprotein E)
- FGFR1 (fibroblast growth factor receptor 1)
- FGF2 (fibroblast growth factor 2)
- TNF (tumor necrosis factor)
- LUM (lumican)
- COL18A1 (collagen type XVIII alpha 1 chain)
- ACTN1 (actinin alpha 1)
- FBLN1 (fibulin 1)
- PECAM1 (platelet and endothelial cell adhesion molecule 1)
- SERPINE1 (serpin family E member 1)
- MAP3K8 (mitogen-activated protein kinase kinase kinase 8)
- CD44 (CD44 molecule (IN blood group))
- OGN (osteoglycin)
- SRPX2 (sushi repeat containing protein X-linked 2)
- SDC2 (syndecan 2)
- VEGFA (vascular endothelial growth factor A)
- TNFAIP6 (TNF alpha induced protein 6)
- ADGRE5 (adhesion G protein-coupled receptor E5)
- CSPG4 (chondroitin sulfate proteoglycan 4)
- MMP17 (matrix metallopeptidase 17)
- XYLT2 (xylosyltransferase 2)
- PEG3 (paternally expressed 3)
- ADAMTS5 (ADAM metallopeptidase with thrombospondin type 1 motif 5)
- ARHGDIB (Rho GDP dissociation inhibitor beta)
- APOB (apolipoprotein B)
- CCN2 (cellular communication network factor 2)
- BGN (biglycan)
- DCN (decorin)
- EFNB3 (ephrin B3)
- CTNNB1 (catenin beta 1)
- APOC3 (apolipoprotein C3)
- SMC3 (structural maintenance of chromosomes 3)
- SLC26A2 (solute carrier family 26 member 2)
- MIR633 (microRNA 633)
- CXCL1 (C-X-C motif chemokine ligand 1)
- F2R (coagulation factor II thrombin receptor)
- VCAN (versican)
- NFKB1 (nuclear factor kappa B subunit 1)
- UXS1 (UDP-glucuronate decarboxylase 1)
- BCAN (brevican)
- AGRN (agrin)
- LGALS3 (galectin 3)
- IL1R1 (interleukin 1 receptor type 1)
- MAPK14 (mitogen-activated protein kinase 14)
- SMAD3 (SMAD family member 3)
- SRGN (serglycin)
- HAPLN1 (hyaluronan and proteoglycan link protein 1)
- SULF2 (sulfatase 2)
- M6PR (mannose-6-phosphate receptor, cation dependent)
- SDC4 (syndecan 4)
- IL6 (interleukin 6)
